Set: NOC3
Organism: Saccharomyces cerevisiae
Source: YeastEnrichr library PPI Hubs BioGRID 2018
Set type: interaction partners of the named gene

Genes (68):
MAK11, YMR1, ERB1, ORC1, SSF1, NOP58, RRS1, MPT5, DED1, NUG1, FPR4, HTA2, UBP3, IPI3, CKA1, MCM6, NOP15, PAB1, NOP7, NOC3, NSA1, ORC5, NOP2, RPC82, LOC1,
CRM1, EBP2, GLC7, TIF6, SSB2, CIC1, SPB4, RRP17, TRM112, ATP4, SPB1, RTK1, VAM6, YRA1, COY1, NOP53, MCM5, NOC2, ORC2, YTM1, ORC6, MAK21, RPF2, PUS7, TPS1,
HRK1, NOC4, RLP7, TAH11, STM1, RIX1, ORC3, MRT4, SFA1, CBF5, SUP35, RPA135, RPL16A, MAK16, SMT3, NOG1, BRX1, MCM2
